B cell, Liver, Cholangiocarcinoma
Homo sapiens, CellMarker 2.0

Cell Ontology: CL:0000236
Papers: Single-cell Transcriptomic Architecture Unraveling the Complexity of Tumor Heterogeneity in Distal Cholangiocarcinoma. Cellular and molecular gastroenterology and hepatology 2022 (PMID 35219893)
Tissue: Liver
Condition: Cholangiocarcinoma

Marker genes (1):
- CD79A (CD79a molecule): experiment (PMID 35219893)
